Organism: Homo sapiens
Source: ChEA3, Enrichr query co-occurrence library
Content: the 300 genes that most often appear with the factor in gene lists submitted for enrichment analysis

Co-occurring genes (298):
NCOA3, ARID1A, ARID1B, NIPBL, KMT2C, EP300, LCOR, PBRM1, CHD6, PTEN, NF1, TRAF3, PIK3R1, SLC38A2, PDPK1, NSD1, AFF4, BPTF, PHIP, ATRX, TCF7L2, IGF1R, NFIA, CREBBP, HNRNPU,
JMJD1C, CHD9, BHLHE40, FOXP1, MBNL1, HHAT, TNRC6B, TCF12, SETD2, TBL1XR1, KMT2A, ARID5B, JARID2, ZFHX3, APC, WNK1, DICER1, NFIB, BAZ2B, CDK6, BIRC6, SCAF11, CHD2, ZNF148, EGR1,
NCOA2, NFAT5, NRIP1, CTDSP2, CTNNB1, MED13, CHD1, TET2, ZNF292, NCOR1, PXDN, BBX, MGAM, ZMYND8, CHD7, RICTOR, BRWD1, BMPR2, HOOK2, SLC38A1, TAOK1, MAP3K1, LPP, RB1, SMAD4,
NR3C1, FRYL, SRCAP, BCLAF1, RREB1, TRIM33, KMT2E, UBR5, ADNP, CREB1, KAT6A, SP1, AURKB, KAT6B, SMG1, ZMYM2, MED13L, STAG2, SPEN, ERBIN, PIGU, NLRP6, PUM2, HIF1A, CEP350,
ARID4B, EFNA2, FOXO3, DDX3X, BAZ2A, JUN, MYCBP2, SP3, GSK3B, CLTC, REV3L, ATF7IP, HOOK1, PDS5B, MATR3, CELSR1, AFF1, TRIO, INSL6, GNPDA1, SIN3A, KLF3, PTCH1, LRIG1, MACF1,
SON, ASH1L, TNPO1, USP9X, ARHGEF12, QSER1, DDX5, KDM6A, DYRK1A, SMARCA4, TMPO, ARRDC3, PRRC2C, HELZ, ATP2A2, ANK3, ZEB2, USP34, AHNAK, PHF3, CAND1, MYC, HNRNPA2B1, PMEPA1, MLLT10,
ZMIZ1, LNPEP, MYH9, RANBP2, PBX1, RERE, IRF2BP2, SOX4, DST, CELF2, UTRN, FLNB, HECTD1, ZSWIM6, ANKRD12, EPRS1, TRPS1, ARHGAP5, CBX5, FNDC3B, BRAF, NFE2L2, ZFP36L1, CDKN1A, RFX7,
HIVEP2, DDX17, AKAP9, HIVEP1, FUBP1, SMAD2, SF3B1, ANKRD17, XRN1, SFPQ, PPP1R12A, KDM5B, NAV2, DDX6, ASXL2, FBXW7, NUP153, SOS1, CUX1, PTBP2, POU2F1, PIK3C2A, AHCTF1, CSNK1A1, ATM,
ARID4A, ARHGAP21, DHX15, ATP2B1, TOP2B, SMARCA2, CLOCK, RASA1, CPEB4, BCL2, PUM1, ETV6, CCND1, KDM5A, SMAD3, ATXN1, EML4, MDM4, AKAP13, DDR2, SKIL, GTF2I, DPYSL2, ZFP36L2, PDS5A,
SMARCC1, CTCF, ETNK1, BCOR, YWHAZ, BAZ1A, FNDC3A, RSF1, MBD1, NCOA1, XPO1, GNAS, NOTCH2, ANKRD11, PRKCSH, TXNIP, CNOT6L, DUSP6, SYNE2, IVNS1ABP, FAT1, NOTCH1, RBBP6, KLF6, FOXO1,
USP47, GSE1, TNRC6A, MSI2, ATAD2B, KLHL24, HIPK2, HUWE1, IL6ST, FEM1C, GNAQ, TPR, CAPRIN1, ELF2, ZEB1, MKLN1, KRAS, RPRD2, RORA, ROCK2, FOS, ZMYND11, SMC3, AGO2, OGA,
CITED2, FBXO11, BTG1, ASAP1, ROCK1, SLC4A7, RBPJ, BRD2, UBR3, UBN2, LRP6, OTUD4, ZBTB20, PHC3, TGFBR2, EGFR, DNMT3A, TLE4, POLR1G, DDIT4, POGZ, CLIP1, IRS2

Transcription factor: ARID2 (AT-rich interaction domain 2)
